# autosomal recessive spinocerebellar ataxia 16

Organism: Drosophila melanogaster
Source: Alliance of Genome Resources disease annotations
Evidence codes: IEA electronic annotation

An autosomal recessive cerebellar ataxia that is characterized by truncal and limb ataxia resulting in gait instability and that has material basis in homozygous or compound heterozygous mutation in the STUB1 gene on chromosome 16p13.

Associated genes (1):
- STUB1 (STIP1 homology and U-box containing protein 1): implicated via orthology, IEA based on STUB1 (Hsa), Stub1 (Mmu)

Identifier: DOID:0080029
Synonyms: SCAR16
Parent terms: is a autosomal recessive cerebellar ataxia
